Organism: Caenorhabditis elegans
Source: WormBase phenotype annotations

Genes whose perturbation gives this phenotype (13):
- let-363 (Target of rapamycin homolog): (RNAi) WBPaper00013111
- daf-15 (Raptor N-terminal CASPase-like domain-containing protein): (RNAi) WBPaper00013111
- pab-1 (Polyadenylate-binding protein): (RNAi) WBPaper00041129
- vps-18 (Vacuolar protein sorting-associated protein 18 homolog): (allele) WBPaper00032272
- vab-10 (Calponin-homology (CH) domain-containing protein;GAR domain-containing protein;Microtubule-actin cross-linking factor 1;Nesprin-1;Spectrin beta chain): (RNAi) WBPaper00041129
- chat-1 (CDC50 family protein chat-1): (allele) WBPaper00037899
- rpl-30 (Large ribosomal subunit protein eL30): (RNAi) WBPaper00041129
- cup-5 (Polycystin cation channel PKD1/PKD2 domain-containing protein): (allele) WBPaper00036285
- tat-1 (Phospholipid-transporting ATPase tat-1): (allele) WBPaper00032283; (allele) WBPaper00037899
- rpn-10 (26S proteasome non-ATPase regulatory subunit 4): (allele) WBPaper00049177
- nhr-227 (Nuclear receptor domain-containing protein): (RNAi) WBPaper00041129
- arl-8 (ADP-ribosylation factor-like protein 8B): (allele) WBPaper00036285
- glo-1 (Ras-related protein Rab): (allele) WBPaper00025094; (allele) WBPaper00035302

Further genes annotated to more specific terms (16):
- apb-3 (AP-3 complex subunit beta)
- apm-3 (MHD domain-containing protein)
- cad-1
- clec-178 (C-type lectin domain-containing protein)
- glo-2 (Biogenesis of lysosome-related organelles complex 1 subunit 6;Biogenesis of lysosome-related organelles complex 1 subunit 7)
- glo-3 (Gut granule LOss)
- glo-4 (X-linked retinitis pigmentosa GTPase regulator homolog)
- hut-1 (UAA transporter)
- par-5 (14-3-3 domain-containing protein;14-3-3-like protein 1)
- pgp-2 (ABC-type xenobiotic transporter)
- pop-1 (Protein pop-1)
- skn-1 (BZIP domain-containing protein;Protein skinhead-1)
- txdc-9 (Thioredoxin domain-containing protein 9)
- vps-16 (Vacuolar protein sorting-associated protein 16 homolog)
- vps-34 (Phosphatidylinositol 3-kinase catalytic subunit type 3)
- vps-41 (Vacuolar protein sorting-associated protein 41 homolog)

Phenotype: lysosome organization biogenesis variant
Variations in the processes that are carried out at the cellular level which results in the assembly, arrangement of constituent parts, or disassembly of a lysosome, compared to control.
Identifier: WBPhenotype:0001430
Parent terms: is a cell physiology phenotype
Child terms with annotated genes: gut granule biogenesis reduced (18)
